# C3ar1

Organism: Mus musculus
Source: miEAA, miRTarBase mature

microRNAs (9):
mmu-miR-1194, mmu-miR-717, mmu-miR-1933-3p, mmu-miR-802-5p, mmu-miR-3074-2-3p, mmu-miR-669e-5p, mmu-miR-431-5p, mmu-miR-1912-3p, mmu-miR-3097-3p
